Oligodontia
Homo sapiens, Human Phenotype Ontology gene annotations

The absence of six or more teeth from the normal series by a failure to develop.

Identifier: HP:0000677
Synonyms: Failure of development of more than six teeth; Partial anodontia
Parent terms: is a Selective tooth agenesis

Genes with this phenotype in their diseases (70):
- BCOR (BCL6 corepressor): microphthalmia, syndromic 2 (OMIM:300166, 2/3); Oculofaciocardiodental syndrome (ORPHA:2712, frequent)
- KDM6A (lysine demethylase 6A): Kabuki syndrome 1 (OMIM:147920, 3/3)
- MAF (MAF bZIP transcription factor): Aymé-Gripp syndrome (ORPHA:1272, frequent)
- GREM2 (gremlin 2, DAN family BMP antagonist): Oligodontia (ORPHA:99798, obligate)
- KCNJ5 (potassium inwardly rectifying channel subfamily J member 5): Andersen-Tawil syndrome (ORPHA:37553, occasional)
- CCBE1 (collagen and calcium binding EGF domains 1): Hennekam lymphangiectasia-lymphedema syndrome 1 (OMIM:235510)
- TGFA (transforming growth factor alpha): Oligodontia (ORPHA:99798, obligate)
- ANKRD11 (ankyrin repeat domain 11): KBG syndrome (ORPHA:2332, frequent); KBG syndrome (OMIM:148050)
- RPS6KA3 (ribosomal protein S6 kinase A3): Coffin-Lowry syndrome (OMIM:303600); Symptomatic form of Coffin-Lowry syndrome in female carriers (ORPHA:276630, occasional)
- SH3BP2 (SH3 domain binding protein 2): Cherubism (ORPHA:184, frequent); cherubism (OMIM:118400)
- PTHLH (parathyroid hormone like hormone): brachydactyly type E2 (OMIM:613382, occasional)
- ADNP (activity dependent neuroprotector homeobox): ADNP-related multiple congenital anomalies - intellectual disability - autism spectrum disorder (OMIM:615873, 1/10)
- PUM1 (pumilio RNA binding family member 1): neurodevelopmental disorder with motor abnormalities, seizures, and facial dysmorphism (OMIM:620719, 1/5)
- AXIN2 (axin 2): oligodontia-cancer predisposition syndrome (OMIM:608615, 15/15)
- SMOC2 (SPARC related modular calcium binding 2): dentin dysplasia type I (OMIM:125400, 2/2)
- CLDN1 (claudin 1): Neonatal ichthyosis-sclerosing cholangitis syndrome (ORPHA:59303, occasional); neonatal ichthyosis-sclerosing cholangitis syndrome (OMIM:607626, 2/3)
- SRCAP (Snf2 related CREBBP activator protein): Floating-Harbor syndrome (ORPHA:2044, occasional)
- DVL1 (dishevelled segment polarity protein 1): Autosomal dominant Robinow syndrome (ORPHA:3107, occasional); autosomal dominant Robinow syndrome 2 (OMIM:616331, 3/3)
- SRD5A3 (steroid 5 alpha-reductase 3): SRD5A3-CDG (ORPHA:324737)
- KCNJ2 (potassium inwardly rectifying channel subfamily J member 2): Andersen-Tawil syndrome (OMIM:170390); Andersen-Tawil syndrome (ORPHA:37553, occasional)
- POLR3B (RNA polymerase III subunit B): leukodystrophy, hypomyelinating, 8, with or without oligodontia and/or hypogonadotropic hypogonadism (OMIM:614381, 2/3); leukodystrophy, hypomyelinating, 7, with or without oligodontia and/or hypogonadotropic hypogonadism (OMIM:607694)
- TSPEAR (thrombospondin type laminin G domain and EAR repeats): tooth agenesis, selective, 10 (OMIM:620173, 4/4)
- WNT10B (Wnt family member 10B): Oligodontia (ORPHA:99798, obligate)
- CHSY1 (chondroitin sulfate synthase 1): Temtamy preaxial brachydactyly syndrome (ORPHA:363417, occasional)
- TP63 (tumor protein p63): ADULT syndrome (OMIM:103285)
- RMP64 (ribonuclease MRP subunit p64): anauxetic dysplasia 3 (OMIM:618853, 1/2)
- SATB2 (SATB homeobox 2): 2q32q33 deletion syndrome (ORPHA:251019, occasional); chromosome 2q32-q33 deletion syndrome (OMIM:612313)
- EDA (ectodysplasin A): tooth agenesis, selective, X-linked, 1 (OMIM:313500); Oligodontia (ORPHA:99798, obligate)
- EDARADD (EDAR associated via death domain): ectodermal dysplasia 11A, hypohidrotic/hair/tooth type, autosomal dominant (OMIM:614940, 1/1); ectodermal dysplasia 10B, hypohidrotic/hair/tooth type, autosomal recessive (OMIM:224900, 1/1); Oligodontia (ORPHA:99798, obligate)
- KREMEN1 (kringle containing transmembrane protein 1): ectodermal dysplasia 13, hair/tooth type (OMIM:617392, 56/56)
- LRP6 (LDL receptor related protein 6): Oligodontia (ORPHA:99798, obligate)
- PIGB (phosphatidylinositol glycan anchor biosynthesis class B): acrofrontofacionasal dysostosis 1 (OMIM:201180, occasional)
- PIK3C2A (phosphatidylinositol-4-phosphate 3-kinase catalytic subunit type 2 alpha): oculocerebrodental syndrome (OMIM:618440, 2/3); Oculoskeletodental syndrome (ORPHA:557003, occasional)
- BCL11B (BCL11 transcription factor B): intellectual developmental disorder with speech delay, dysmorphic facies, and t-cell abnormalities (OMIM:618092, 5/12)
- POLR3GL (RNA polymerase III subunit GL): short stature, oligodontia, dysmorphic facies, and motor delay (OMIM:619234, 3/3)
- PPP1R15B (protein phosphatase 1 regulatory subunit 15B): microcephaly, short stature, and impaired glucose metabolism 2 (OMIM:616817); Primary microcephaly-mild intellectual disability-young-onset diabetes syndrome (ORPHA:391408, occasional)
- WNT5A (Wnt family member 5A): Autosomal dominant Robinow syndrome (ORPHA:3107, occasional)
- FLNA (filamin A): Frontometaphyseal dysplasia (ORPHA:1826, occasional); Otopalatodigital syndrome type 1 (ORPHA:90650, very frequent); Otopalatodigital syndrome type 2 (ORPHA:90652, very frequent)
- WNT10A (Wnt family member 10A): Oligodontia (ORPHA:99798, obligate)
- LTBP3 (latent transforming growth factor beta binding protein 3): brachyolmia-amelogenesis imperfecta syndrome (OMIM:601216, 4/4)
- PTH1R (parathyroid hormone 1 receptor): Eiken syndrome (OMIM:600002, 1/1)
- UBR1 (ubiquitin protein ligase E3 component n-recognin 1): Johanson-Blizzard syndrome (ORPHA:2315, frequent)
- FZD2 (frizzled class receptor 2): Autosomal dominant Robinow syndrome (ORPHA:3107, occasional)
- HNRNPK (heterogeneous nuclear ribonucleoprotein K): Au-Kline syndrome (OMIM:616580)
- PSMD12 (proteasome 26S subunit, non-ATPase 12): Stankiewicz-Isidor syndrome (OMIM:617516, 1/6)
- KMT2D (lysine methyltransferase 2D): Kabuki syndrome 1 (OMIM:147920, 3/3)
- PORCN (porcupine O-acyltransferase): focal dermal hypoplasia (OMIM:305600); Focal dermal hypoplasia (ORPHA:2092, very rare)
- PITX2 (paired like homeodomain 2): Axenfeld-Rieger syndrome type 1 (OMIM:180500, 1/1)
- KIFBP (kinesin family binding protein): Goldberg-Shprintzen syndrome (OMIM:609460, 1/5)
- IKBKG (inhibitor of nuclear factor kappa B kinase regulatory subunit gamma): incontinentia pigmenti (OMIM:308300, 2/11)
- SUMO1 (small ubiquitin like modifier 1): Oligodontia (ORPHA:99798, obligate)
- PAX9 (paired box 9): Oligodontia (ORPHA:99798, obligate); tooth agenesis, selective, 3 (OMIM:604625, 16/16)
- TRIO (trio Rho guanine nucleotide exchange factor): intellectual developmental disorder, autosomal dominant 44, with microcephaly (OMIM:617061, 1/15)
- FGFR1 (fibroblast growth factor receptor 1): Oligodontia (ORPHA:99798, obligate)
- CEP152 (centrosomal protein 152): Seckel syndrome 5 (OMIM:613823, 1/6)
- SCUBE3 (signal peptide, CUB domain and EGF like domain containing 3): short stature, facial dysmorphism, and skeletal anomalies with or without cardiac anomalies 2 (OMIM:619184, 2/15)
- MAP3K7 (mitogen-activated protein kinase kinase kinase 7): Frontometaphyseal dysplasia (ORPHA:1826, occasional)
- SLC25A24 (solute carrier family 25 member 24): Gorlin-Chaudhry-Moss syndrome (ORPHA:2095, very frequent); Fontaine progeroid syndrome (OMIM:612289)
- ZRSR2 (zinc finger CCCH-type, RNA binding motif and serine/arginine rich 2): orofaciodigital syndrome 21 (OMIM:301132, 1/8)
- DVL3 (dishevelled segment polarity protein 3): Autosomal dominant Robinow syndrome (ORPHA:3107, occasional)
- CUX1 (cut like homeobox 1): global developmental delay with or without impaired intellectual development (OMIM:618330, 1/9)
- MSX1 (msh homeobox 1): Oligodontia (ORPHA:99798, obligate)
- EDAR (ectodysplasin A receptor): ectodermal dysplasia 10B, hypohidrotic/hair/tooth type, autosomal recessive (OMIM:224900, 1/1)
- IRF6 (interferon regulatory factor 6): Oligodontia (ORPHA:99798, obligate)
- ATP6V1B2 (ATPase H+ transporting V1 subunit B2): Autosomal dominant deafness-onychodystrophy syndrome (ORPHA:79499, frequent)
- TRMT10A (tRNA methyltransferase 10A): Primary microcephaly-mild intellectual disability-young-onset diabetes syndrome (ORPHA:391408, occasional)
- POLR3A (RNA polymerase III subunit A): Tremor-ataxia-central hypomyelination syndrome (ORPHA:447896, frequent); leukodystrophy, hypomyelinating, 7, with or without oligodontia and/or hypogonadotropic hypogonadism (OMIM:607694)
- RHOA (ras homolog family member A): ectodermal dysplasia with facial dysmorphism and acral, ocular, and brain anomalies (OMIM:618727, 2/7)
- HUWE1 (HECT, UBA and WWE domain containing E3 ubiquitin protein ligase 1): intellectual developmental disorder, X-linked, syndromic, Turner type (OMIM:309590, 2/21)
- LEF1 (lymphoid enhancer binding factor 1): Ectodermal dysplasia 17 with or without limb malformations (OMIM:621224, 5/14)
